Relations of Homo sapiens RPUSD1 in MSigDB transcription factor motif sets, through Pathway Commons

RPUSD1 has its expression controlled by E2F1; SP1.